Compound: n-oleoylethanolamine
Species: Homo sapiens
Database: DSigDB
Evidence: ChEMBL activity

Targets (2):
- PPARA (peroxisome proliferator activated receptor alpha)
- CYP1A2 (cytochrome P450 family 1 subfamily A member 2): AC50 15848.9 nM
